IkappaB kinase activity
Xenopus tropicalis, Gene Ontology annotations

Catalysis of the reaction: ATP + IkappaB protein = ADP + IkappaB phosphoprotein.

Identifier: GO:0008384
Parent terms: is a protein serine/threonine kinase activity
Aspect: molecular function
Evidence codes: IBA biological aspect of ancestor; IEA electronic annotation

Genes annotated directly (2):
- chuk (component of inhibitor of nuclear factor kappa B kinase complex): enables, IEA | contributes to, IBA
- ikbkb (inhibitor of kappa light polypeptide gene enhancer in B-cells, kinase beta): enables, IEA | contributes to, IBA
